Organism: Homo sapiens
Source: Harmonizome dataset HMDB Metabolites of Enzymes
Set type: metabolite
Association: protein-metabolite associations by manual literature curation
Measurement: association by literature curation

Genes (34):
- LIPG (lipase G, endothelial type)
- LIPC (lipase C, hepatic type)
- CD36 (CD36 molecule (CD36 blood group))
- APOA1 (apolipoprotein A1)
- PNLIPRP2 (pancreatic lipase related protein 2 (gene/pseudogene))
- LIPA (lipase A, lysosomal acid type)
- APOC3 (apolipoprotein C3)
- CETP (cholesteryl ester transfer protein)
- PLB1 (phospholipase B1)
- LPL (lipoprotein lipase)
- MOGAT3 (monoacylglycerol O-acyltransferase 3)
- PNPLA3 (patatin like domain 3, 1-acylglycerol-3-phosphate O-acyltransferase)
- APOB (apolipoprotein B)
- APOA5 (apolipoprotein A5)
- PNLIP (pancreatic lipase)
- MOGAT1 (monoacylglycerol O-acyltransferase 1)
- P4HB (prolyl 4-hydroxylase subunit beta)
- PNPLA4 (patatin like domain 4, phospholipase and triacylglycerol lipase)
- LIPF (lipase F, gastric type)
- MGLL (monoglyceride lipase)
- CPT1A (carnitine palmitoyltransferase 1A)
- APOE (apolipoprotein E)
- LIPE (lipase E, hormone sensitive type)
- PNLIPRP1 (pancreatic lipase related protein 1)
- CES1 (carboxylesterase 1)
- DGAT2 (diacylglycerol O-acyltransferase 2)
- CPT2 (carnitine palmitoyltransferase 2)
- APOA4 (apolipoprotein A4)
- MTTP (microsomal triglyceride transfer protein)
- MOGAT2 (monoacylglycerol O-acyltransferase 2)
- SLC27A1 (solute carrier family 27 member 1)
- CEL (carboxyl ester lipase)
- CPT1B (carnitine palmitoyltransferase 1B)
- DGAT1 (diacylglycerol O-acyltransferase 1)

Gene set: TG(20:1(11Z)/22:1(13Z)/20:3(5Z,8Z,11Z))
Link: http://www.hmdb.ca/metabolites/HMDB50548
